enoyl-CoA hydratase activity (GO:0004300)
Homo sapiens, miEAA, GO Annotations indirect mature

microRNAs (89):
hsa-miR-4279, hsa-miR-1226-3p, hsa-miR-520e-3p, hsa-let-7b-5p, hsa-miR-1229-3p, hsa-miR-562, hsa-miR-142-3p, hsa-miR-6814-5p, hsa-miR-615-3p, hsa-miR-19a-3p, hsa-miR-372-3p, hsa-miR-4708-3p, hsa-miR-4753-5p, hsa-miR-152-3p, hsa-miR-498-5p, hsa-miR-328-3p, hsa-miR-519b-3p, hsa-miR-550b-2-5p, hsa-miR-877-3p, hsa-miR-4295, hsa-miR-661, hsa-miR-6504-3p, hsa-miR-3154, hsa-miR-454-3p, hsa-miR-99a-5p,
hsa-miR-130a-3p, hsa-miR-619-5p, hsa-miR-5089-5p, hsa-miR-4717-5p, hsa-miR-6506-5p, hsa-miR-19b-3p, hsa-miR-6806-5p, hsa-miR-4252, hsa-miR-183-5p, hsa-miR-520d-3p, hsa-miR-4720-3p, hsa-miR-302a-3p, hsa-miR-302b-3p, hsa-miR-5697, hsa-miR-6727-3p, hsa-miR-124-3p, hsa-miR-633, hsa-miR-105-5p, hsa-miR-15b-5p, hsa-miR-302e, hsa-miR-3926, hsa-miR-1976, hsa-miR-130b-3p, hsa-miR-301b-3p, hsa-miR-4474-3p,
hsa-miR-520c-3p, hsa-miR-1-3p, hsa-miR-6775-3p, hsa-miR-519a-3p, hsa-miR-302c-3p, hsa-miR-4722-3p, hsa-miR-3116, hsa-miR-520b-3p, hsa-miR-15a-3p, hsa-miR-519c-3p, hsa-miR-9-5p, hsa-miR-33a-5p, hsa-miR-6851-3p, hsa-miR-5704, hsa-miR-1291, hsa-miR-92a-3p, hsa-miR-7853-5p, hsa-miR-324-5p, hsa-miR-550a-5p, hsa-miR-6747-3p, hsa-miR-193b-3p, hsa-miR-520a-3p, hsa-miR-6778-3p, hsa-miR-7108-5p, hsa-miR-3119,
hsa-miR-484, hsa-miR-4493, hsa-miR-373-3p, hsa-miR-6889-3p, hsa-miR-150-5p, hsa-miR-186-5p, hsa-miR-421, hsa-miR-550a-3-5p, hsa-miR-3666, hsa-miR-302d-3p, hsa-miR-1271-3p, hsa-miR-6807-5p, hsa-miR-548a-3p, hsa-miR-301a-3p
